# negative regulation of connective tissue growth factor production

Organism: Mus musculus
Source: Gene Ontology annotations
Aspect: biological process
Evidence codes: ISO sequence orthology

Any process that stops, prevents, or reduces the frequency, rate, or extent of connective tissue growth factor production.

Genes annotated directly (1):
- Slc2a10 (solute carrier family 2 (facilitated glucose transporter), member 10): acts upstream of or within, ISO

Identifier: GO:0032683
Synonyms: down regulation of connective tissue growth factor production; down-regulation of connective tissue growth factor production; downregulation of connective tissue growth factor production; negative regulation of CCN2 production; negative regulation of CTGF production; negative regulation of Fisp12 production
Parent terms: is a negative regulation of cytokine production; is a regulation of connective tissue growth factor production
Regulates: negatively regulates connective tissue growth factor production
